RO0317886-000
Homo sapiens, Probes & Drugs

Targets (6):
- CAMK1G (calcium/calmodulin dependent protein kinase IG): inhibitor; biochemical pActivity 6.08
- CDK10 (cyclin dependent kinase 10): inhibitor; biochemical pActivity 5.97
- GSK3A (glycogen synthase kinase 3 alpha): inhibitor; biochemical pActivity 6.67
- GSK3B (glycogen synthase kinase 3 beta): inhibitor; biochemical pActivity 6.65
- HSPE1 (heat shock protein family E (Hsp10) member 1): inhibitor; biochemical pActivity 7.41
- PKM (pyruvate kinase M1/2): inhibitor; biochemical pActivity 5.93
